primary methylamine oxidase activity
Caenorhabditis elegans, Gene Ontology annotations

Catalysis of the reaction: a primary methyl amine + H2O + O2 = an aldehyde + H2O2 + NH4+.

Identifier: GO:0008131
Synonyms: primary-amine:oxygen oxidoreductase (deaminating) activity
Parent terms: is a monoamine oxidase activity
Child terms with annotated genes: D-amino-acid oxidase activity (4)
Aspect: molecular function
Evidence codes: IEA electronic annotation

Genes annotated directly (2):
- amx-2 (monoamine oxidase): enables, IEA
- mig-38 (Abnormal cell migration protein 38): enables, IEA

Further genes annotated to more specific terms (4):
- ddo-3 (D-aspartate oxidase 3)
- daao-1 (D-amino-acid oxidase)
- ddo-1 (D-aspartate oxidase 1;FAD dependent oxidoreductase domain-containing protein)
- ddo-2 (D-aspartate oxidase 2)
